Organism: Mus musculus
Source: Mouse Genome Informatics, Mammalian Phenotype annotations of single-gene genotypes

Genes whose perturbation gives this phenotype (9):
- Cxcl12 (C-X-C motif chemokine ligand 12): Cxcl12<tm1Tng>/Cxcl12<tm1Tng> PMID:23395391
- Cxcr4 (C-X-C motif chemokine receptor 4): Cxcr4<tm1Tng>/Cxcr4<tm1Tng> PMID:23395391
- Dll1 (delta like canonical Notch ligand 1): Dll1<tm1Gos>/Dll1<tm2Gos> PMID:19144989
- Fxr1 (FMR1 autosomal homolog 1): Fxr1<tm1.2Dln>/Fxr1<tm1.2Dln> PMID:15128702
- Gpr4 (G protein-coupled receptor 4): Gpr4<tm1Witt>/Gpr4<tm1Witt> PMID:17145776
- Lif (leukemia inhibitory factor): Lif<tm1Stw>/Lif<tm1Stw> PMID:18521186
- Lpar4 (lysophosphatidic acid receptor 4): Lpar4<tm1Sati>/Y PMID:20713964; Lpar4<tm1Sati>/Lpar4<tm1Sati> PMID:20713964
- Ntmt1 (N-terminal Xaa-Pro-Lys N-methyltransferase 1): Ntmt1<tm1(NCOM)Mfgc>/Ntmt1<tm1(NCOM)Mfgc> PMID:25843235
- Psen1 (presenilin 1): Psen1<tm1Hko>/Psen1<tm1Hko> PMID:12834865

Phenotype: abnormal skin vasculature morphology
any structural anomaly of the network of tubes that carries blood through the skin
Identifier: MP:0014273
Synonyms: abnormal skin blood vessel morphology; vascular skin abnormality
Parent terms: is a abnormal blood vessel morphology; is a abnormal skin morphology
